Organism: Mus musculus
Source: Gene Ontology annotations
Aspect: biological process
Evidence codes: IMP mutant phenotype; ISO sequence orthology

Genes annotated directly (2):
- Map1b (microtubule-associated protein 1B): acts upstream of or within, IMP (occurs in CNS neuron (sensu Vertebrata); occurs in hippocampus) PMID:11029282
- Gbf1 (golgi-specific brefeldin A-resistance factor 1): involved in, ISO

Further genes annotated to more specific terms (24):
- Fat1 (FAT atypical cadherin 1)
- Syne4 (spectrin repeat containing, nuclear envelope family member 4)
- Rhoa (ras homolog family member A)
- Crb3 (crumbs family member 3)
- Myo9a (myosin IXa)
- Nherf1 (NHERF family PDZ scaffold protein 1)
- Foxf1 (forkhead box F1)
- Ophn1 (oligophrenin 1)
- Prkci (protein kinase C, iota)
- Sh3bp1 (SH3-domain binding protein 1)
- Ift20 (intraflagellar transport 20)
- Tcf15 (transcription factor 15)
- Ptk7 (PTK7 protein tyrosine kinase 7)
- Msn (moesin)
- Wnt5a (WNT family member 5A)
- Camsap3 (calmodulin regulated spectrin-associated protein family, member 3)
- Spag6l (sperm associated antigen 6-like)
- Fscn1 (fascin actin-bundling protein 1)
- Patj
- Cdc42 (cell division cycle 42)
- Foxj1 (forkhead box J1)
- Ttc8 (tetratricopeptide repeat domain 8)
- Scrib
- Lama1 (laminin, alpha 1)

GO term: establishment of monopolar cell polarity
The specification and formation of monopolar intracellular organization or cell growth patterns. Monopolar cell organization is directional organization along an axis.
Identifier: GO:0061162
Parent terms: is a establishment of cell polarity; is a establishment or maintenance of monopolar cell polarity
Child terms with annotated genes: establishment of apical/basal cell polarity (24)
